microRNA set: GO0071777 positive regulation of cell cycle cytokinesis
Species: Mus musculus
Database: miEAA, miRWalk GO mature

microRNAs (11):
mmu-miR-340-5p, mmu-miR-133a-5p, mmu-miR-143-3p, mmu-miR-9-5p, mmu-miR-204-5p, mmu-miR-133a-3p, mmu-miR-1a-3p, mmu-miR-124-3p, mmu-miR-301b-3p, mmu-miR-145a-5p, mmu-miR-155-5p
